Gene set: LINC01104
Species: Homo sapiens
Database: Enrichr library lncHUB lncRNA Co-Expression
Set type: genes whose expression correlates most with the named gene across public RNA-seq samples
Resource: https://amp.pharm.mssm.edu/lnchub/

Genes (100):
- ADAMTS9 (ADAM metallopeptidase with thrombospondin type 1 motif 9)
- AICDA (activation induced cytidine deaminase)
- ARHGAP25 (Rho GTPase activating protein 25)
- BACH2 (BACH transcriptional regulator 2)
- BATF (basic leucine zipper ATF-like transcription factor)
- BLK (BLK proto-oncogene, Src family tyrosine kinase)
- BORCS8-MEF2B (BORCS8-MEF2B readthrough)
- BPIFB4 (BPI fold containing family B member 4)
- BTK (Bruton tyrosine kinase)
- CCDC195 (coiled-coil domain containing 195)
- CCKAR (cholecystokinin A receptor)
- CCL17 (C-C motif chemokine ligand 17)
- CCL22 (C-C motif chemokine ligand 22)
- CCN4 (cellular communication network factor 4)
- CCR7 (C-C motif chemokine receptor 7)
- CD180 (CD180 molecule)
- CD19 (CD19 molecule)
- CD27 (CD27 molecule)
- CD37 (CD37 molecule)
- CD48 (CD48 molecule)
- CD72 (CD72 molecule)
- CD79A (CD79a molecule)
- CD79B (CD79b molecule)
- CD80 (CD80 molecule)
- CD83 (CD83 molecule)
- CLEC17A (C-type lectin domain containing 17A)
- CLECL1 (C-type lectin like 1)
- CNR2 (cannabinoid receptor 2)
- CORO1A (coronin 1A)
- CSK (C-terminal Src kinase)
- CXCR5 (C-X-C motif chemokine receptor 5)
- CYTL1 (cytokine like 1)
- DNAJC5B (DnaJ heat shock protein family (Hsp40) member C5 beta)
- DTX1 (deltex E3 ubiquitin ligase 1)
- EBI3 (Epstein-Barr virus induced 3)
- ELL3 (elongation factor for RNA polymerase II 3)
- FCER2 (Fc epsilon receptor II)
- FCRL3 (Fc receptor like 3)
- FERMT3 (FERM domain containing kindlin 3)
- FNBP1 (formin binding protein 1)
- GCSAM (germinal center associated signaling and motility)
- GRAP (GRB2 related adaptor protein)
- GRAPL (GRB2 related adaptor protein like)
- GTSF1L (gametocyte specific factor 1 like)
- HCLS1 (hematopoietic cell-specific Lyn substrate 1)
- HMHB1 (histocompatibility minor HB-1)
- IFNG (interferon gamma)
- IKZF3 (IKAROS family zinc finger 3)
- IL10 (interleukin 10)
- IL12RB1 (interleukin 12 receptor subunit beta 1)
- IL21R (interleukin 21 receptor)
- IL4 (interleukin 4)
- IL40 (interleukin 40)
- IRF8 (interferon regulatory factor 8)
- KBTBD8 (kelch repeat and BTB domain containing 8)
- KLHL6 (kelch like family member 6)
- LCP1 (lymphocyte cytosolic protein 1)
- LIMD2 (LIM domain containing 2)
- LPXN (leupaxin)
- LTA (lymphotoxin alpha)
- MAP4K1 (mitogen-activated protein kinase kinase kinase kinase 1)
- MCOLN2 (mucolipin TRP cation channel 2)
- MEF2B (myocyte enhancer factor 2B)
- MEOX1 (mesenchyme homeobox 1)
- MS4A1 (membrane spanning 4-domains A1)
- NCF1 (neutrophil cytosolic factor 1)
- NIBAN3 (niban apoptosis regulator 3)
- NLRP11 (NLR family pyrin domain containing 11)
- OR6S1 (olfactory receptor family 6 subfamily S member 1)
- P2RX5 (purinergic receptor P2X 5)
- PAX5 (paired box 5)
- PLA2G2D (phospholipase A2 group IID)
- POU2AF1 (POU class 2 homeobox associating factor 1)
- POU2F2 (POU class 2 homeobox 2)
- PRAMEF18 (PRAME family member 18)
- PRDM15 (PR/SET domain 15)
- PTPRCAP (protein tyrosine phosphatase receptor type C associated protein)
- RFTN1 (raftlin, lipid raft linker 1)
- RHOH (ras homolog family member H)
- SASH3 (SAM and SH3 domain containing 3)
- SIT1 (signaling threshold regulating transmembrane adaptor 1)
- SLAMF6 (SLAM family member 6)
- SNX11 (sorting nexin 11)
- SP140 (SP140 nuclear body protein)
- SPATC1 (spermatogenesis and centriole associated 1)
- SPMIP7 (sperm microtubule inner protein 7)
- THBS4 (thrombospondin 4)
- TLR9 (toll like receptor 9)
- TNFRSF13B (TNF receptor superfamily member 13B)
- TNFRSF13C (TNF receptor superfamily member 13C)
- TNFRSF17 (TNF receptor superfamily member 17)
- TNMD (tenomodulin)
- TRAF1 (TNF receptor associated factor 1)
- TREML2 (triggering receptor expressed on myeloid cells like 2)
- TRIM42 (tripartite motif containing 42)
- WAS (WASP actin nucleation promoting factor)
- WDFY4 (WDFY family member 4)
- ZBTB32 (zinc finger and BTB domain containing 32)
- ZC2HC1B (zinc finger C2HC-type containing 1B)
- ZC3H12D (zinc finger CCCH-type containing 12D)
